Organism: Sus scrofa
Source: Gene Ontology annotations
Aspect: biological process
Evidence codes: IBA biological aspect of ancestor; IEA electronic annotation; ISS sequence or structural similarity

Genes annotated directly (5):
- CYP17A1 (cytochrome P450 family 17 subfamily A member 1): involved in, IEA
- HSD17B2 (hydroxysteroid 17-beta dehydrogenase 2): involved in, IBA
- HSD17B3 (hydroxysteroid 17-beta dehydrogenase 3): involved in, IEA
- MED1 (mediator complex subunit 1): involved in, ISS; IEA
- SRD5A1 (steroid 5 alpha-reductase 1): involved in, IBA

GO term: androgen biosynthetic process
The chemical reactions and pathways resulting in the formation of androgens, C19 steroid hormones that can stimulate the development of male sexual characteristics.
Identifier: GO:0006702
Synonyms: androgen anabolism; androgen biosynthesis; androgen formation; androgen synthesis
Parent terms: is a androgen metabolic process; is a hormone biosynthetic process; is a steroid hormone biosynthetic process
